Burning sensation
Homo sapiens, DisGeNET, all sources

UMLS: C0085624
Class: Sign or Symptom

Score below 0.1, mostly text-mined (30):
- PRB1 (proline rich protein BstNI subfamily 1)
- TRPV1 (transient receptor potential cation channel subfamily V member 1)
- COPD (Pulmonary disease, chronic obstructive, severe early-onset)
- BAAT (bile acid-CoA:amino acid N-acyltransferase)
- SLCO6A1 (solute carrier organic anion transporter family member 6A1)
- GSTK1 (glutathione S-transferase kappa 1)
- ACTB (actin beta)
- APOE (apolipoprotein E)
- CALR (calreticulin)
- EGFR (epidermal growth factor receptor)
- GEM (GTP binding protein overexpressed in skeletal muscle)
- TNFRSF9 (TNF receptor superfamily member 9)
- LCN2 (lipocalin 2)
- MUC1 (mucin 1, cell surface associated)
- PI3 (peptidase inhibitor 3)
- PML (PML nuclear body scaffold)
- POMC (proopiomelanocortin)
- PPARA (peroxisome proliferator activated receptor alpha)
- PTEN (phosphatase and tensin homolog)
- SNAI1 (snail family transcriptional repressor 1)
- TRIM21 (tripartite motif containing 21)
- TNF (tumor necrosis factor)
- PHLDA2 (pleckstrin homology like domain family A member 2)
- TRPA1 (transient receptor potential cation channel subfamily A member 1)
- NID2 (nidogen 2)
- FLVCR1 (FLVCR choline and heme transporter 1)
- APTX (aprataxin)
- AQP10 (aquaporin 10)
- TRPV3 (transient receptor potential cation channel subfamily V member 3)
- MIR191 (microRNA 191)
